Organism: Homo sapiens
Source: ChEA3 tissue library, skin
Content: genes co-expressed with the factor in samples of this tissue

Co-expressed genes (300):
ZNF891, NUGGC, POU5F1B, MORN3, FRRS1L, TCF23, KLB, ZNF665, ZNF169, MKRN9P, F2RL3, RP5-1000K24.2, RP11-307A17.2, NIBAN3, RP11-169L17.3, NLRP12, ZNF382, TMEM213, CCDC198, PTGES3L, ZFP14, NPFFR1, ATP1A4, AP006285.1, AP006285.2,
IYD, PLEKHD1, SSTR2, PCDHGA8, AP005901.1, HAMP, GEMIN6, SCN3B, FAM227A, RP11-586D19.1, MTFMT, FCAR, PCDHA9, AC016712.1, AC110926.4, ZBTB8B, KIR3DX1, MRPS17P1, GLIPR1L2, TRIM52, PPP5D1P, SCIMP, ZNF713, ZBTB25, CYP3A43,
ZNF556, CA5A, ZNF674, TVP23C, PTCHD1, CTRC, SAG, TOR1AIP2, ABHD1, ASB18, WBP2NL, DYNC2LI1, ZNF383, CACNG8, GALR1, C5AR2, P2RX5-TAX1BP3, CEACAM22P, ZNF844, CDH7, KIF6, BCL2L15, PDCD6IPP2, ANKRD62, CYP1A2,
LILRA6, CCNB3P1, DGKB, TMEM78, DFFB, C2orf81, ZNF527, MEFV, LILRA2, ZKSCAN3, PSPN, AGXT, AICDA, ACBD7, WNT9B, CHST6, FAM221A, HCAR1, EYS, ADGRD2, NCMAP, CRX, PDE4C, SCRG1, TPTE2P2,
ZNF793, LA16C-431H6.6, SLC26A8, RP11-44F14.1, SLC60A2, CFAP97D1, CATSPERG, FFAR4, MYT1L, RP11-648O15.1, ZNF785, CLNK, KCNMB1, SLC28A2, RP11-15G8.1, CDC20B, STMND1, ZNF557, RP11-286N22.8, MOBP, LINC02898, BEND2, CTD-2521M24.4, ZNF774, RGS13,
RP3-449O17.1, AP4S1, PKD1L2, ZNF726, SLC25A16, OLA1P3, A1BG, RP11-153I24.5, PDE6A, SPATA6L, UNC13C, ATF7IP2, CHRNA7, SERPINA10, PRR19, KCNA7, CTCFL, ZNF829, TERB1, TOGARAM2, ZNF385C, KCNG4, COL28A1, TBL1XR1, SPIB,
RP11-644F5.10, LCLAT1, XKR9, RP11-566K19.12, AC156455.2, LRRC74B, YWHAQP5, MCF2L2, ZNG1E, RP11-624J6.2, SEPTIN14, C2orf92, TRAPPC2, WDR31, SVOP, ANKRD30B, TMC2, TRIM73, RPS6P20, CEP43, RP11-58E21.1, OR51E2, LY9, MTND4P30, TSLIG3C,
POLN, ZNF284, RP11-646I6.3, OPRD1, PCDHGA6, RP11-153M7.3, SCAND2P, KLHL33, VENTXP4, LASP1NB, EFCAB3, ZNF345, ADH4, SLC36A2, SPATA31C1, SLC47A1, ZNF101, LGSN, PSMG4, KCNK3, C8orf34, AC005176.2, C9orf85, PTBP2, FRG1HP,
PRR27, TLCD2, NPAP1, CYP17A1, CTD-2554C21.2, TLR10, LILRA5, CCDC142, IZUMO1, CIBAR1P2, AP3B2, SYT5, AKAP5, RP11-362F19.2, TMEM266, ZNF506, ZNF154, CD300LG, SIGLEC8, PCDHB11, CRYZL1, THAP6, SMIM31, CTC-281F24.3, SLC29A4,
RP11-124D2.7, AK9, USHBP1, SIGLEC11, ZNF540, ST18, MRPL42, CFAP92, RP11-270M14.1, POU5F2, KCNE1, TFPI, SLC24A2, TMEM236, DEPDC4, SCAI, LDHAL6CP, ZNF230, PDZD7, NEK5, SPMIP5, HMGB1P39, ZNF554, RHBG, FAM161A,
ZNF583, HTRA4, STRC, IL12RB1, SLC5A5, STRN3, MDS2, ZIM3, PCDHA4, CTD-2026D20.3, PPIP5K2, SLC11A1, SRARP, SULT2A1, FBXO24, CCDC62, CEP112, EIF4E, IZUMO2, ZNF765, RP11-809N15.3, C4BPB, AK7, CSNK1A1, SLA2,
FAM153CP, C1orf167, ZNF969P, RP11-229P13.2, CCDC144CP, GPR82, RP11-339B9.1, XKR4, RASGRP3, TXNL1, SFXN2, RP11-583F2.1, KCNE3, LYRM7, PGA3, CIMIP5, FAM74A4, ZIK1P1, DAND5, ACTG1P9, HDIP1, KCTD19, ART3, GABRG3, ABCC13

Transcription factor: ZNF234 (zinc finger protein 234)
